Organism: Homo sapiens
Source: Alliance of Genome Resources disease annotations
Evidence codes: IAGP association of genotype and phenotype

Associated genes (1):
- GDF1 (growth differentiation factor 1): implicated, IAGP

Disease: multiple types of congenital heart defects 6
A congenital heart disease that is characterized by a congenital cardiac malformation characterized by atrioventricular concordance and ventriculoarterial discordance and that has material basis in heterozygous mutation in the GDF1 gene on chromosome 19p13.
Identifier: DOID:0060772
Synonyms: CHTD6; congenital heart defects, multiple types, 6; dextro-looped transposition of the great arteries 3; DTGA3
Parent terms: is a autosomal dominant disease; is a dextro-looped transposition of the great arteries; is a Congenital Heart Defects, Multiple Types
